Organism: Homo sapiens
Source: miEAA, miRBase Family precursor

microRNAs (1):
- hsa-mir-499a

microRNA set: mir-499
